microRNA set: Energy dependent regulation of mTOR by LKB1-AMPK
Species: Homo sapiens
Database: miEAA, miRPathDB Reactome mature

microRNAs (8):
- hsa-miR-1298-5p
- hsa-miR-145-3p
- hsa-miR-16-5p
- hsa-miR-27a-3p
- hsa-miR-451a
- hsa-miR-4638-3p
- hsa-miR-4715-3p
- hsa-miR-6806-5p
